# allergic disease

Organism: Homo sapiens
Source: Rat Genome Database disease ontology annotations
Further genes annotated only to more specific terms: 853
Evidence codes: EXP inferred from experiment; IAGP association of genotype and phenotype; IDA direct assay; IEP expression pattern; IGI genetic interaction; IMP mutant phenotype; ISO sequence orthology

An immune system disease that is an exaggerated immune response to allergens, such as insect venom, dust mites, pollen, pet dander, drugs or some foods.

Genes annotated directly (118):
- ABCF1 (ATP binding cassette subfamily F member 1): EXP from CTD PMID:21625544
- ACE (angiotensin I converting enzyme): susceptibility, IAGP PMID:10200023
- ACTL6A (actin like 6A): IAGP from ClinVar PMID:25741868
- AGT (angiotensinogen): susceptibility, IAGP PMID:10200023
- AKR1B1 (aldo-keto reductase family 1 member B): ISO PMID:16979157
- ALB (albumin): EXP from CTD PMID:8431628
- ARHGAP28 (Rho GTPase activating protein 28): susceptibility, IAGP PMID:33768542
- ARID1B (AT-rich interaction domain 1B): IAGP from ClinVar PMID:21801163
- ASXL3 (ASXL transcriptional regulator 3): IAGP from ClinVar; IAGP from ClinVar PMID:25741868
- BCL2A1 (BCL2 related protein A1): ISO PMID:11733571
- CASP1 (caspase 1): EXP from CTD PMID:21625544
- CCL11 (C-C motif chemokine ligand 11): EXP from CTD PMID:21625544
- CCL13 (C-C motif chemokine ligand 13): ISO from CTD PMID:21625544
- CCL17 (C-C motif chemokine ligand 17): EXP from CTD PMID:21625544
- CCL19 (C-C motif chemokine ligand 19): EXP from CTD PMID:21625544
- CCL2 (C-C motif chemokine ligand 2): EXP from CTD PMID:15585374
- CCL20 (C-C motif chemokine ligand 20): EXP from CTD PMID:21625544
- CCL23 (C-C motif chemokine ligand 23): ISO from CTD PMID:21625544
- CCL24 (C-C motif chemokine ligand 24): EXP from CTD PMID:21625544
- CCL3 (C-C motif chemokine ligand 3): EXP from CTD PMID:15585374
- CCL4 (C-C motif chemokine ligand 4): EXP from CTD PMID:15585374
- CCL7 (C-C motif chemokine ligand 7): EXP from CTD PMID:21625544
- CCL8 (C-C motif chemokine ligand 8): EXP from CTD PMID:21625544
- CCR1 (C-C motif chemokine receptor 1): EXP from CTD PMID:21625544
- CCR2 (C-C motif chemokine receptor 2): EXP from CTD PMID:21625544
- CCR6 (C-C motif chemokine receptor 6): EXP from CTD PMID:21625544
- CCR9 (C-C motif chemokine receptor 9): EXP from CTD PMID:21625544
- CD14 (CD14 molecule): resistance, IAGP PMID:19222419
- CD274 (CD274 molecule): EXP from CTD PMID:20488241
- CD40LG (CD40 ligand): EXP from CTD PMID:21625544
- CDHR3 (cadherin related family member 3): IDA PMID:30584054
- CHIT1 (chitinase 1): IAGP PMID:17693102
- CLEC4A (C-type lectin domain family 4 member A): EXP from CTD PMID:23624239
- COL6A5 (collagen type VI alpha 5 chain): IAGP PMID:19961619
- COMMD1 (copper metabolism domain containing 1): EXP from CTD PMID:22216203
- CX3CL1 (C-X3-C motif chemokine ligand 1): EXP from CTD PMID:21625544
- CXCL1 (C-X-C motif chemokine ligand 1): EXP from CTD PMID:21625544
- CXCL5 (C-X-C motif chemokine ligand 5): EXP from CTD PMID:21625544
- CXCL8 (C-X-C motif chemokine ligand 8): ISO from CTD PMID:21625544
- CXCL9 (C-X-C motif chemokine ligand 9): EXP from CTD PMID:21625544
- CXCR2 (C-X-C motif chemokine receptor 2): EXP from CTD PMID:21625544
- CXCR3 (C-X-C motif chemokine receptor 3): EXP from CTD PMID:21625544
- CYP1A1 (cytochrome P450 family 1 subfamily A member 1): EXP from CTD PMID:19022366
- CYSLTR1 (cysteinyl leukotriene receptor 1): severity, IAGP PMID:16776674
- DPF2 (double PHD fingers 2): IAGP from ClinVar PMID:28533407
- DSG1 (desmoglein 1): EXP from CTD PMID:23974871
- DYRK1A (dual specificity tyrosine phosphorylation regulated kinase 1A): IAGP from ClinVar; IAGP from ClinVar PMID:25741868
- FCGR3A (Fc gamma receptor IIIa): treatment, IMP PMID:22025730
- FOXP3 (forkhead box P3): EXP from CTD PMID:27965764
- G6PD (glucose-6-phosphate dehydrogenase): IAGP from ClinVar PMID:1303182
- GHSR (growth hormone secretagogue receptor): IAGP from ClinVar PMID:14715843
- GSDMB (gasdermin B): IAGP PMID:33963941
- GSTM1 (glutathione S-transferase mu 1): susceptibility, IAGP PMID:16580705
- GSTP1 (glutathione S-transferase pi 1): susceptibility, IAGP PMID:20526719
- HCFC1 (host cell factor C1): IAGP from ClinVar PMID:28492532
- HIVEP2 (HIVEP zinc finger 2): IAGP from ClinVar PMID:28492532
- HLA-B (major histocompatibility complex, class I, B): EXP from CTD PMID:23541086
- HLA-DQA1 (major histocompatibility complex, class II, DQ alpha 1): EXP from CTD PMID:8725357; IAGP PMID:10202362; IAGP PMID:16112029 | susceptibility, IAGP PMID:15853900
- HLA-DQB1 (major histocompatibility complex, class II, DQ beta 1): EXP from CTD PMID:8725357; IAGP PMID:10202362; IAGP PMID:10689122; 1 more | susceptibility, IAGP PMID:15853900; IAGP PMID:20684489
- HLA-DRA (major histocompatibility complex, class II, DR alpha): IDA PMID:9104792
- HLA-DRB1 (major histocompatibility complex, class II, DR beta 1): EXP from CTD PMID:8725357; IAGP PMID:10689122; IAGP PMID:16112029 | susceptibility, IAGP PMID:15853900
- HLA-DRB4 (major histocompatibility complex, class II, DR beta 4): EXP from CTD PMID:8725357
- HLA-DRB5 (major histocompatibility complex, class II, DR beta 5): EXP from CTD PMID:8725357
- HP (haptoglobin): EXP from CTD PMID:16597321
- ICAM1 (intercellular adhesion molecule 1): IEP PMID:15587302; IEP PMID:7524984
- IFNG (interferon gamma): EXP from CTD PMID:10886234
- IFNGR1 (interferon gamma receptor 1): IEP PMID:15108702
- IL13 (interleukin 13): EXP from CTD PMID:21625544; IAGP PMID:11588017
- IL16 (interleukin 16): EXP from CTD PMID:23624239
- IL17A (interleukin 17A): EXP from CTD PMID:21625544
- IL18 (interleukin 18): EXP from CTD PMID:21625544
- IL1B (interleukin 1 beta): EXP from CTD PMID:21625544
- IL1R1 (interleukin 1 receptor type 1): EXP from CTD PMID:21625544
- IL1R2 (interleukin 1 receptor type 2): EXP from CTD PMID:21625544
- IL2 (interleukin 2): ISO PMID:21509781
- IL21 (interleukin 21): IEP PMID:29311948
- IL2RB (interleukin 2 receptor subunit beta): EXP from CTD PMID:21625544
- IL4 (interleukin 4): EXP from CTD PMID:16095146
- IL5RA (interleukin 5 receptor subunit alpha): EXP from CTD PMID:21625544
- IL6 (interleukin 6): EXP from CTD PMID:21625544
- IL6ST (interleukin 6 cytokine family signal transducer): EXP from CTD PMID:21625544
- INS (insulin): treatment, IDA PMID:20667094
- ITGB2 (integrin subunit beta 2): EXP from CTD PMID:21625544
- KIF3A (kinesin family member 3A): susceptibility, IAGP PMID:21912604
- KNG1 (kininogen 1): EXP from CTD PMID:11160071
- LRBA (LPS responsive beige-like anchor protein): IAGP from ClinVar PMID:22608502
- LTA (lymphotoxin alpha): IAGP PMID:11591192; IEP PMID:22545387
- LTC4S (leukotriene C4 synthase): IAGP PMID:16211251
- MAP2K6 (mitogen-activated protein kinase kinase 6): EXP from CTD PMID:21544193
- MIF (macrophage migration inhibitory factor): IAGP PMID:14962818
- MRPS34 (mitochondrial ribosomal protein S34): IAGP from ClinVar PMID:25741868
- MTHFR (methylenetetrahydrofolate reductase): EXP from CTD PMID:16766537
- MYLK (myosin light chain kinase): EXP from CTD PMID:15621374
- NOS2 (nitric oxide synthase 2): IAGP PMID:11692109; IAGP PMID:17177683
- NPSR1 (neuropeptide S receptor 1): IAGP PMID:19996348
- PF4 (platelet factor 4): EXP from CTD PMID:21625544
- PHF11 (PHD finger protein 11): IGI PMID:20717939
- PPBP (pro-platelet basic protein): EXP from CTD PMID:23624239
- PUS7 (pseudouridine synthase 7): IAGP from ClinVar PMID:25741868
- RCBTB1 (RCC1 and BTB domain containing protein 1): IGI PMID:20717939
- SCN2A (sodium voltage-gated channel alpha subunit 2): IAGP from ClinVar; IAGP from ClinVar PMID:18414213; IAGP from ClinVar PMID:22495306; 4 more
- SCN9A (sodium voltage-gated channel alpha subunit 9): IAGP from ClinVar PMID:19763161
- SELP (selectin P): EXP from CTD PMID:12929084
- SLC9A6 (solute carrier family 9 member A6): IAGP from ClinVar PMID:25741868
- SPP1 (secreted phosphoprotein 1): EXP from CTD PMID:21625544
- SRC (SRC proto-oncogene, non-receptor tyrosine kinase): IAGP from ClinVar PMID:25741868
- STXBP1 (syntaxin binding protein 1): IAGP from ClinVar; IAGP from ClinVar PMID:23708187
- TAC1 (tachykinin precursor 1): EXP from CTD PMID:11160071
- TAP1 (transporter 1, ATP binding cassette subfamily B member): IAGP PMID:11591192
- TGFB1 (transforming growth factor beta 1): EXP from CTD PMID:19138248
- TGFB2 (transforming growth factor beta 2): IAGP from ClinVar PMID:25741868
- TGM5 (transglutaminase 5): IAGP from ClinVar PMID:24628291
- TLR4 (toll like receptor 4): IAGP PMID:20085599
- TNF (tumor necrosis factor): EXP from CTD PMID:16095146
- TNFRSF13B (TNF receptor superfamily member 13B): IAGP from ClinVar PMID:16007086; IAGP from ClinVar PMID:17697196
- TNFRSF1A (TNF receptor superfamily member 1A): EXP from CTD PMID:21625544; IAGP from ClinVar PMID:16508982
- TNFRSF1B (TNF receptor superfamily member 1B): EXP from CTD PMID:21625544
- TSLP (thymic stromal lymphopoietin): EXP from CTD PMID:33836808

Genes annotated directly: IAGP from ClinVar (12):
ADNP, ATP13A2, CHAMP1, CSNK2A1, DEAF1, GRIN2B, L3MBTL1, MSTO1, PAX9, PPP2R5D, STAG2, TAF1

Shown not to apply (1):
- NOS2 : no association, IAGP PMID:10673365

Identifier: DOID:1205
Synonyms: allergic hypersensitivity disease; allergic reaction; allergic reactions; allergies; allergy; atopy
Parent terms: is a immune system disease
Child terms with annotated genes: erythema multiforme (52); drug allergy (131); gastrointestinal allergy (24); latex allergy (3); Sweet syndrome (5); extrinsic asthma (58); pleural tuberculosis (13); aspergillosis (45); hypersensitivity reaction type III disease (27); Delayed Hypersensitivity (218); Immediate Hypersensitivity (828); Environmental Illness (5)
